Disease: Central nervous system lesion
Species: Homo sapiens
Database: DisGeNET, all sources
UMLS: C0742468
Class: Disease or Syndrome

Score below 0.1, mostly text-mined (34):
- EGFR (epidermal growth factor receptor)
- ALK (ALK receptor tyrosine kinase)
- MBP (myelin basic protein)
- AQP4 (aquaporin 4)
- BRCA1 (BRCA1 DNA repair associated)
- BRAF (B-Raf proto-oncogene, serine/threonine kinase)
- CNR2 (cannabinoid receptor 2)
- CSE1L (chromosome segregation 1 like)
- GUSB (glucuronidase beta)
- TNC (tenascin C)
- IL1B (interleukin 1 beta)
- KLKB1 (kallikrein B1)
- LCN2 (lipocalin 2)
- MIF (macrophage migration inhibitory factor)
- MMP9 (matrix metallopeptidase 9)
- MOG (myelin oligodendrocyte glycoprotein)
- NRAS (NRAS proto-oncogene, GTPase)
- CCL2 (C-C motif chemokine ligand 2)
- XPO1 (exportin 1)
- AOC3 (amine oxidase copper containing 3)
- TNFSF12 (TNF superfamily member 12)
- GDF15 (growth differentiation factor 15)
- BMP10 (bone morphogenetic protein 10)
- MAGEH1 (MAGE family member H1)
- RMC1 (regulator of MON1-CCZ1)
- ATF7IP (activating transcription factor 7 interacting protein)
- XPO4 (exportin 4)
- HT (Hashimoto thyroiditis)
- SUMF1 (sulfatase modifying factor 1)
- UBAC2 (UBA domain containing 2)
- TNFSF12-TNFSF13 (TNFSF12-TNFSF13 readthrough)
- IH (Hemihypertrophy)
- MIR1303 (microRNA 1303)
- LOC107984558
